GO term: regulation of reactive oxygen species biosynthetic process
Species: Gallus gallus
Database: Gene Ontology annotations
Description: Any process that modulates the frequency, rate or extent of reactive oxygen species biosynthetic process.
Identifier: GO:1903426
Synonyms: regulation of reactive oxygen species anabolism; regulation of reactive oxygen species biosynthesis; regulation of reactive oxygen species formation; regulation of reactive oxygen species synthesis
Parent terms: is a regulation of biosynthetic process; is a regulation of reactive oxygen species metabolic process
Regulates: regulates reactive oxygen species biosynthetic process
Child terms with annotated genes: negative regulation of reactive oxygen species biosynthetic process (3); positive regulation of reactive oxygen species biosynthetic process (5)
Aspect: biological process
Evidence codes: IBA biological aspect of ancestor; IEA electronic annotation

Genes annotated directly (1):
- PIKFYVE (phosphoinositide kinase, FYVE-type zinc finger containing): involved in, IBA; IEA

Genes annotated directly: involved in, IEA (4):
- ALOX5 (arachidonate 5-lipoxygenase)
- ARG2 (arginase 2)
- HVCN1 (hydrogen voltage gated channel 1)
- SLC25A33 (solute carrier family 25 member 33)

Further genes annotated to more specific terms (8):
A0A8V0XYT9, ABCD2, CD36, CYBA, FAS, HIF1A, PARK7, TLR4
